BRD8 (Homo sapiens): relations recorded in curated interaction databases

BRD8 interacts with ACOT8 (BioGRID) [PMID 31753913]; ACTB (BioGRID/HPRD) [PMID 12963728, 14966270, 35271311, 35831314]; ACTC1 (BioGRID) [PMID 30890647]; ACTL6A (IntAct/BioGRID/HPRD) [PMID 12963728, 14966270, 15647280, 16230350, 31753913, 35831314]; ACTL7A (BioGRID) [PMID 31753913]; ACTR5 (HPRD) [PMID 16230350]; ACTR6 (IntAct/HPRD) [PMID 15647280, 16230350, 24463511]; ACTR8 (HPRD) [PMID 16230350]; ADGRL2 (BioGRID) [PMID 31753913]; AGTR1 (IntAct/BioGRID) [PMID 28298427]; ANP32E (IntAct/BioGRID) [PMID 24463511, 35831314]; APEX1 (BioGRID) [PMID 28986522]; APOD (BioGRID) [PMID 33961781]; AR (IntAct/BioGRID) [PMID 33640491]; ATF2 (BIND) [PMID 15546613]; BAG2 (BioGRID) [PMID 31753913]; BRD4 (BioGRID) [PMID 31753913, 32416067]; BRPF3 (BioGRID) [PMID 31753913]; CDC5L (IntAct/BioGRID) [PMID 20467437]; CDC6 (BIND) [PMID 16109380]; CDK8 (IntAct) [PMID 29568061]; CHEK1 (BioGRID) [PMID 31753913]; CHTOP (BioGRID) [PMID 31753913]; CKAP4 (BioGRID) [PMID 31753913]; CMC1 (BioGRID) [PMID 31753913].
BRD8 interacts with COQ8A (BioGRID) [PMID 31753913]; CREB1 (BioGRID) [PMID 33961781]; CSGALNACT1 (BioGRID) [PMID 33961781]; CSNK2A1 (BIND) [PMID 15893730]; CSNK2B (BIND) [PMID 15893730]; CTDP1 (BIND) [PMID 15893730]; CUL9 (BioGRID) [PMID 31343991]; DDA1 (BioGRID) [PMID 37689310]; DDX24 (BioGRID) [PMID 31753913]; DGKE (BioGRID) [PMID 31753913]; DHX40 (BioGRID) [PMID 34079125]; DIMT1 (BioGRID) [PMID 31753913]; DMAP1 (IntAct/BioGRID/HPRD) [PMID 12963728, 14966270, 15647280, 16230350, 20946988, 24463511 and 3 more]; DR1 (BIND) [PMID 15893730]; DRAP1 (BIND) [PMID 15893730]; E2F1 (BIND) [PMID 15706352]; E2F2 (BIND) [PMID 15706352]; E2F3 (BIND/IntAct/DIP) [PMID 15706352, 17517653]; E2F4 (BIND) [PMID 11799067, 15525513, 15706352, 15782160]; ELF2 (IntAct/BioGRID) [PMID 35140242]; ELF4 (IntAct/BioGRID) [PMID 35140242]; ELK3 (IntAct/BioGRID) [PMID 35140242]; EMSY (BioGRID) [PMID 24981860]; EP400 (IntAct/BioGRID/HPRD) [PMID 12963728, 14966270, 15647280, 16230350, 24463511, 29028833 and 3 more]; EP400P1 (BioGRID) [PMID 31753913, 33961781].
BRD8 interacts with EPC1 (IntAct/BioGRID/HPRD) [PMID 12963728, 14966270, 15647280, 16230350, 24463511, 27153538 and 2 more]; EPC2 (IntAct/BioGRID/HPRD) [PMID 14966270, 15647280, 24463511, 31753913, 33961781]; ERCC3 (BIND) [PMID 15893730]; ESR1 (IntAct/BioGRID) [PMID 31527615]; ESR2 (IntAct) [PMID 21182203]; EWSR1 (BioGRID) [PMID 24999758]; FBL (BioGRID) [PMID 31753913]; FOXM1 (BIND) [PMID 15654331]; FOXR1 (IntAct/BioGRID) [PMID 25609649, 26186194, 28514442, 33961781]; FOXR2 (IntAct/BioGRID) [PMID 26186194, 28514442, 33961781]; FSD2 (IntAct/BioGRID) [PMID 25416956, 32296183]; GATAD1 (BioGRID) [PMID 24981860]; GCDH (BioGRID) [PMID 31753913]; GNL3 (BioGRID) [PMID 31753913]; GNL3L (BioGRID) [PMID 31753913]; GTF2F1 (BIND) [PMID 15893730]; H2AZ1 (IntAct/BioGRID) [PMID 24463511, 28242625, 33961781, 35271311]; H2BC1 (IntAct/BioGRID) [PMID 26186194, 28514442, 33961781]; H2BC10 (IntAct/BioGRID) [PMID 24463511, 25281560, 33961781, 34079125]; H2BC26 (BioGRID) [PMID 33961781]; H2BC4 (IntAct/BioGRID) [PMID 24463511, 25281560, 33961781, 34079125]; H2BC6 (IntAct/BioGRID) [PMID 24463511, 25281560, 33961781, 34079125]; H2BC7 (IntAct/BioGRID) [PMID 24463511, 25281560, 33961781, 34079125]; H2BC8 (IntAct/BioGRID) [PMID 24463511, 25281560, 33961781, 34079125]; H3C1 (IntAct) [PMID 24463511].
BRD8 interacts with H3C10 (IntAct) [PMID 24463511]; H3C11 (IntAct) [PMID 24463511]; H3C12 (IntAct) [PMID 24463511]; H3C2 (IntAct) [PMID 24463511]; H3C3 (IntAct) [PMID 24463511]; H3C4 (IntAct) [PMID 24463511]; H3C6 (IntAct) [PMID 24463511]; H3C7 (IntAct) [PMID 24463511]; H3C8 (IntAct) [PMID 24463511]; H4C1 (IntAct/BioGRID) [PMID 24463511, 30804502]; H4C11 (IntAct/BioGRID) [PMID 24463511, 30804502]; H4C12 (IntAct/BioGRID) [PMID 24463511, 30804502]; H4C13 (IntAct/BioGRID) [PMID 24463511, 30804502]; H4C14 (IntAct/BioGRID) [PMID 24463511, 30804502]; H4C15 (IntAct/BioGRID) [PMID 24463511, 30804502]; H4C16 (IntAct/BioGRID) [PMID 24463511, 30804502]; H4C2 (IntAct/BioGRID) [PMID 24463511, 30804502]; H4C3 (IntAct/BioGRID) [PMID 24463511, 30804502]; H4C4 (IntAct/BioGRID) [PMID 24463511, 30804502]; H4C5 (IntAct/BioGRID) [PMID 24463511, 30804502]; H4C6 (IntAct/BioGRID) [PMID 24463511, 30804502]; H4C8 (IntAct/BioGRID) [PMID 24463511, 30804502]; H4C9 (IntAct/BioGRID) [PMID 24463511, 30804502]; HAX1 (BioGRID) [PMID 31753913]; HNF4A (BIND/IntAct/BioGRID) [PMID 14988562, 35140242].
BRD8 interacts with HSPA1A (HPRD) [PMID 12963728]; HSPA1B (HPRD) [PMID 12963728]; ING3 (IntAct/BioGRID/HPRD) [PMID 12963728, 14966270, 15647280, 16230350, 16387653, 24463511 and 2 more]; ING5 (BioGRID) [PMID 33961781]; INO80B (HPRD) [PMID 16230350]; INO80C (HPRD) [PMID 16230350]; INO80E (HPRD) [PMID 16230350]; IPO11 (BioGRID) [PMID 33961781]; IPO9 (IntAct) [PMID 24463511]; IRAK1 (BioGRID) [PMID 31753913]; IYD (BioGRID) [PMID 31753913]; JAZF1 (BioGRID) [PMID 31281901, 31753913, 33961781]; JUN (BIND) [PMID 15546613]; KAT5 (IntAct/BioGRID/HPRD) [PMID 12963728, 14966270, 15647280, 16230350, 20946988, 24463511 and 5 more]; KDM5A (BIND/BioGRID) [PMID 15949438, 24981860]; KDM5C (BioGRID) [PMID 33961781]; KIF14 (BioGRID) [PMID 31586073]; KLF15 (IntAct/BioGRID) [PMID 35140242]; KLF6 (IntAct/BioGRID) [PMID 35140242]; KLF8 (IntAct/BioGRID) [PMID 35140242]; LIN28A (IntAct) [PMID 34816099]; MAP7 (BioGRID) [PMID 31753913]; MAP7D1 (BioGRID) [PMID 31753913]; MAX (BioGRID) [PMID 20946988, 29028833, 31753913]; MBTD1 (IntAct/BioGRID) [PMID 27153538, 31753913, 33961781, 35705031].
BRD8 interacts with MCM5 (BIND) [PMID 16109380]; MCRS1 (IntAct/BioGRID) [PMID 32296183]; MEAF6 (IntAct/BioGRID/HPRD) [PMID 12963728, 14966270, 15647280, 16230350, 28514442, 31753913 and 1 more]; MED23 (BIND) [PMID 15893730]; MIS18A (IntAct/BioGRID) [PMID 25416956]; MORF4L1 (IntAct/BioGRID/HPRD) [PMID 12963728, 14966270, 15647280, 16230350, 17573780, 19553677 and 10 more]; MORF4L2 (IntAct/BioGRID/HPRD) [PMID 12963728, 15647280, 16230350, 17573780, 20332121, 24463511 and 5 more]; MRFAP1 (BioGRID) [PMID 24981860]; MRFAP1L1 (BioGRID) [PMID 24981860]; MRGBP (IntAct/BioGRID/HPRD) [PMID 12963728, 15647280, 16230350, 17573780, 20051959, 24463511 and 4 more]; MTHFD2 (BioGRID) [PMID 31753913]; MYC (BIND/IntAct/BioGRID) [PMID 15944709, 20946988, 31753913, 35140242]; MYCL (IntAct/BioGRID) [PMID 28514442, 33961781]; NAP1L1 (IntAct) [PMID 24463511]; NFRKB (HPRD) [PMID 16230350]; NUP43 (BioGRID) [PMID 37689310]; ORC1 (BIND) [PMID 16109380]; ORC2 (BIND) [PMID 16109380]; ORC4 (BIND) [PMID 16109380]; PALB2 (BioGRID) [PMID 24981860]; PARP1 (IntAct) [PMID 24463511]; PGAM5 (BioGRID) [PMID 31753913]; PHF12 (BioGRID) [PMID 24981860]; PIN1 (IntAct/BioGRID) [PMID 32296183]; PKP2 (BioGRID) [PMID 31753913].
BRD8 interacts with PLAC1 (IntAct/BioGRID) [PMID 26186194, 28514442, 33961781]; PML (BioGRID) [PMID 31753913]; POLR2A (BIND) [PMID 15899964]; POLR2D (BIND) [PMID 15893730]; PPARG (HPRD) [PMID 10517671]; PRKDC (IntAct) [PMID 24463511]; PSMC5 (BioGRID) [PMID 35831314]; RAMP2 (HPRD) [PMID 16230350]; RAPGEF2 (BioGRID) [PMID 31753913]; RB1 (BIND) [PMID 15949438]; RBL2 (BIND) [PMID 15525513, 15949438]; RCN2 (BioGRID) [PMID 31753913]; RHOBTB1 (BIND) [PMID 15949438]; RHOT2 (BioGRID) [PMID 31753913]; RTL9 (BioGRID) [PMID 31753913]; RUVBL1 (IntAct/BioGRID/HPRD) [PMID 12963728, 14966270, 15647280, 16230350, 24463511, 28514442 and 3 more]; RUVBL2 (IntAct/BioGRID/HPRD) [PMID 12963728, 14966270, 15647280, 16230350, 24463511, 28514442 and 5 more]; RXRA (BioGRID/HPRD) [PMID 10517671]; S100A2 (BioGRID) [PMID 33961781]; S100P (BioGRID) [PMID 33961781]; SACM1L (BioGRID) [PMID 35271311]; SAMD1 (BioGRID) [PMID 31753913]; SCO1 (BioGRID) [PMID 31753913]; SDF4 (BioGRID) [PMID 31753913]; SGPL1 (BioGRID) [PMID 31753913].
BRD8 interacts with SIN3B (BioGRID) [PMID 24981860]; SLC16A11 (IntAct) [PMID 28666119]; SLC25A19 (BioGRID) [PMID 31753913]; SNW1 (IntAct) [PMID 20467437]; SOS1 (BioGRID) [PMID 31753913]; SOX2 (IntAct/BioGRID) [PMID 23667531]; SP110 (BioGRID) [PMID 31753913]; SQOR (BioGRID) [PMID 31753913]; SRCAP (IntAct/BioGRID/HPRD) [PMID 15647280, 16230350, 24463511, 35831314]; SSRP1 (IntAct) [PMID 24463511]; STAT5A (BIND) [PMID 15735688]; STK26 (BioGRID) [PMID 35831314]; STUB1 (BioGRID) [PMID 31753913]; SUB1 (BIND) [PMID 15893730]; SUPT16H (IntAct) [PMID 24463511]; TAF1 (BIND/BioGRID) [PMID 15899964, 31753913]; TBP (BIND) [PMID 15893730]; TERF2IP (BioGRID) [PMID 34079125]; TFAM (BioGRID) [PMID 31753913]; THRB (BioGRID/HPRD) [PMID 9368056]; TIMM17B (BioGRID) [PMID 31753913]; TIMM21 (BioGRID) [PMID 31753913]; TIMM23 (BioGRID) [PMID 31753913]; TLE3 (BioGRID) [PMID 37689310]; TMEM165 (BioGRID) [PMID 31753913].
BRD8 interacts with TMX3 (BioGRID) [PMID 31753913]; TP53 (BioGRID) [PMID 20308539, 31753913]; TP63 (BioGRID) [PMID 20308539]; TP73 (BioGRID) [PMID 20308539]; TROAP (HPRD) [PMID 16230350]; TRRAP (IntAct/BioGRID/HPRD) [PMID 12963728, 14966270, 15647280, 16230350, 24463511, 26496610 and 3 more]; UBE2M (BioGRID) [PMID 28581483]; UNC45B (BioGRID) [PMID 33961781]; VPS72 (IntAct/BioGRID/HPRD) [PMID 15647280, 16230350, 24463511, 31753913, 33961781, 35831314]; VTA1 (BioGRID) [PMID 35831314]; WEE1 (HPRD) [PMID 15070733]; XRCC5 (IntAct) [PMID 24463511]; XRCC6 (IntAct) [PMID 24463511]; YEATS4 (IntAct/BioGRID/HPRD) [PMID 12963728, 14966270, 15647280, 16230350, 24463511, 26186194 and 4 more]; YIF1A (HPRD) [PMID 12963728]; YY1 (IntAct/BioGRID) [PMID 35140242]; ZNHIT1 (IntAct/HPRD) [PMID 15647280, 16230350, 24463511]; ZNHIT6 (BioGRID) [PMID 31753913].
BRD8 is in a complex with ACTB (IntAct) [PMID 12963728, 14681455, 14966270, 15647280, 27153538]; ACTL6A (IntAct/CORUM) [PMID 12963728, 14681455, 14966270, 15647280, 16387653, 27153538]; DMAP1 (IntAct/CORUM) [PMID 12963728, 14681455, 14966270, 15647280, 16387653, 27153538]; EP400 (IntAct/CORUM) [PMID 12963728, 14681455, 14966270, 15647280, 16387653, 27153538]; EPC1 (IntAct/CORUM) [PMID 12963728, 14681455, 14966270, 15647280, 16387653, 27153538]; EPC2 (IntAct/CORUM) [PMID 12963728, 14681455, 14966270, 15647280, 16387653, 27153538]; ING3 (IntAct/CORUM) [PMID 12963728, 14681455, 14966270, 15647280, 16387653, 27153538]; KAT5 (IntAct/CORUM) [PMID 12963728, 14681455, 14966270, 15647280, 16387653, 27153538]; MBTD1 (IntAct) [PMID 12963728, 14681455, 14966270, 15647280, 27153538]; MEAF6 (IntAct/CORUM) [PMID 12963728, 14681455, 14966270, 15647280, 16387653, 27153538]; MORF4L1 (IntAct/CORUM) [PMID 12963728, 14681455, 14966270, 15647280, 16387653, 27153538]; MORF4L2 (IntAct/CORUM) [PMID 12963728, 14681455, 14966270, 15647280, 27153538]; MRGBP (IntAct/CORUM) [PMID 12963728, 14681455, 14966270, 15647280, 27153538]; RUVBL1 (IntAct/CORUM) [PMID 12963728, 14681455, 14966270, 15647280, 16387653, 27153538]; RUVBL2 (IntAct/CORUM) [PMID 12963728, 14681455, 14966270, 15647280, 16387653, 27153538]; SRCAP (CORUM) [PMID 14966270]; TRRAP (IntAct/CORUM) [PMID 12963728, 14681455, 14966270, 15647280, 16387653, 27153538]; VPS72 (IntAct/CORUM) [PMID 12963728, 14681455, 14966270, 15647280, 27153538]; YEATS4 (IntAct/CORUM) [PMID 12963728, 14681455, 14966270, 15647280, 16387653, 27153538].